# Huntington's disease

Organism: Xenopus tropicalis
Source: Alliance of Genome Resources disease annotations
Evidence codes: IEA electronic annotation

A neurodegenerative disease that has material basis in autosomal dominant inheritance and is characterized by unwanted choreatic movements, behavioral and psychiatric disturbances and dementia and has material basis in expansion of CAG triplet repeats (glutamine) resulting in neuron degeneration affecting muscle coordination, cognitive abilities.

Associated genes (133):
- abat (4-aminobutyrate aminotransferase): implicated via orthology, IEA based on ABAT (Hsa), Abat (Rno)
- ache (acetylcholinesterase (Cartwright blood group)): marker via orthology, IEA based on ACHE (Hsa)
- agtr1 (angiotensin II receptor type 1): marker via orthology, IEA based on AGTR1 (Hsa)
- apoa4 (apolipoprotein A4): marker via orthology, IEA based on APOA4 (Hsa)
- atf1 (activating transcription factor 1): implicated via orthology, IEA based on CrebB (Dme)
- atf2 (activating transcription factor 2): marker via orthology, IEA based on ATF2 (Hsa)
- bax (BCL2-associated X protein): marker via orthology, IEA based on Bax (Rno)
- bche (butyrylcholinesterase): marker via orthology, IEA based on BCHE (Hsa)
- bcl2 (B-cell CLL/lymphoma 2): marker via orthology, IEA based on Bcl2 (Rno)
- bdnf (brain-derived neurotrophic factor): marker via orthology, IEA based on BDNF (Hsa)
- capn1 (calpain 1, (mu/I) large subunit): implicated via orthology, IEA based on CalpA (Dme)
- capn11 (calpain 11, (mu/I) large subunit a): implicated via orthology, IEA based on CalpA (Dme)
- capn2 (calpain 2): implicated via orthology, IEA based on CalpA (Dme)
- capn3 (calpain 3): implicated via orthology, IEA based on CalpA (Dme)
- capn8 (calpain 8 gene 1): implicated via orthology, IEA based on CalpA (Dme)
- capn8.3 (calpain 8 gene 3): implicated via orthology, IEA based on CalpA (Dme)
- capn9 (calpain 9): implicated via orthology, IEA based on CalpA (Dme)
- casp3.2 (caspase 3, gene 2): marker via orthology, IEA based on CASP3 (Hsa)
- casp8 (caspase 8): marker via orthology, IEA based on CASP8 (Hsa)
- casp9 (caspase 9): marker via orthology, IEA based on CASP9 (Hsa)
- cat (catalase, gene 1): marker via orthology, IEA based on Cat (Rno)
- cat.2 (catalase, gene 2): marker via orthology, IEA based on Cat (Rno)
- cat.3 (catalase, gene 3): marker via orthology, IEA based on Cat (Rno)
- cnr2 (cannabinoid receptor 2): implicated via orthology, IEA based on Cnr2 (Rno)
- cntf (ciliary neurotrophic factor): implicated via orthology, IEA based on CNTF (Hsa), Cntf (Rno)
- creb1 (cAMP responsive element binding protein 1): marker via orthology, IEA based on Creb1 (Rno) | implicated via orthology, IEA based on CrebB (Dme)
- crebbp (CREB binding protein): marker via orthology, IEA based on CREBBP (Hsa)
- crem (cAMP responsive element modulator): implicated via orthology, IEA based on CrebB (Dme)
- ctsh (cathepsin H): marker via orthology, IEA based on CTSH (Hsa)
- cycs (cytochrome c, somatic): marker via orthology, IEA based on CYCS (Hsa)
- cyct (cytochrome c, testis): marker via orthology, IEA based on CYCS (Hsa)
- dnajb1 (DnaJ heat shock protein family (Hsp40) member B1): implicated via orthology, IEA based on DNAJB1 (Hsa), DnaJ-1 (Dme)
- dnajb12 (DnaJ heat shock protein family (Hsp40) member B12): implicated via orthology, IEA based on HLJ1 (Sce)
- dnajb14 (DnaJ heat shock protein family (Hsp40) member B14): implicated via orthology, IEA based on HLJ1 (Sce)
- dnajb4 (DnaJ heat shock protein family (Hsp40) member B4): implicated via orthology, IEA based on DnaJ-1 (Dme)
- dnajb5 (DnaJ heat shock protein family (Hsp40) member B5): implicated via orthology, IEA based on DnaJ-1 (Dme)
- dnajb6 (DnaJ heat shock protein family (Hsp40) member B6): implicated via orthology, IEA based on HLJ1 (Sce)
- drd1 (dopamine receptor D1): marker via orthology, IEA based on Drd1 (Rno)
- dusp1 (dual specificity phosphatase 1): implicated via orthology, IEA based on Dusp1 (Rno)
- e2f1 (E2F transcription factor 1): marker via orthology, IEA based on E2F1 (Hsa), E2f1 (Rno)
- eif2ak2 (eukaryotic translation initiation factor 2 alpha kinase 2): implicated via orthology, IEA based on EIF2AK2 (Hsa)
- elk1 (ELK1, member of ETS oncogene family): marker via orthology, IEA based on ELK1 (Hsa)
- f2 (coagulation factor II, thrombin): marker via orthology, IEA based on F2 (Hsa)
- fas (Fas cell surface death receptor): marker via orthology, IEA based on FAS (Hsa)
- faslg (Fas ligand): marker via orthology, IEA based on FASLG (Hsa)
- fkbp11 (FKBP prolyl isomerase 11): implicated via orthology, IEA based on FPR2 (Sce)
- fkbp2 (FKBP prolyl isomerase 2): implicated via orthology, IEA based on FPR2 (Sce)
- foxp1 (forkhead box P1): marker via orthology, IEA based on FOXP1 (Hsa)
- git1 (G protein-coupled receptor kinase interacting ArfGAP 1): marker via orthology, IEA based on GIT1 (Hsa)
- gja1 (gap junction protein alpha 1): marker via orthology, IEA based on GJA1 (Hsa)
- gpr50 (G protein-coupled receptor 50): marker via orthology, IEA based on MTNR1A (Hsa)
- gpx1 (glutathione peroxidase 1): marker via orthology, IEA based on GPX1 (Hsa)
- gpx3 (glutathione peroxidase 3): marker via orthology, IEA based on GPX6 (Hsa)
- grik2 (glutamate receptor, ionotropic, kainate 2): implicated via orthology, IEA based on GRIK2 (Hsa)
- grin2a (glutamate receptor, ionotropic, N-methyl D-aspartate 2A): implicated via orthology, IEA based on GRIN2A (Hsa)
- grin2b (glutamate receptor, ionotropic, N-methyl D-aspartate 2B): implicated via orthology, IEA based on GRIN2B (Hsa)
- gsr (glutathione reductase): marker via orthology, IEA based on Gsr (Rno)
- gss (glutathione synthetase): implicated via orthology, IEA based on GSH2 (Sce)
- haao (3-hydroxyanthranilate 3,4-dioxygenase): implicated via orthology, IEA based on Haao (Rno)
- hap1 (huntingtin-associated protein 1): implicated via orthology, IEA based on HAP1 (Hsa), Hap1 (Mmu); IEA based on HAP1 (Hsa)
- hnmt (histamine N-methyltransferase): marker via orthology, IEA based on HNMT (Hsa)
- hpca (hippocalcin): marker via orthology, IEA based on HPCA (Hsa)
- hsf1 (heat shock transcription factor 1): implicated via orthology, IEA based on HSF1 (Hsa)
- hsp70 (heat shock 70kDa protein): implicated via orthology, IEA based on Hsc70-4 (Dme)
- hspa1a (heat shock protein family A (Hsp70) member 1A): implicated via orthology, IEA based on Hsc70-4 (Dme)
- hspa1b (heat shock protein family A (Hsp70) member 1B): implicated via orthology, IEA based on Hsc70-4 (Dme)
- hspa1l (heat shock protein family A (Hsp70) member 1 like): implicated via orthology, IEA based on Hsc70-4 (Dme)
- hspa2 (heat shock protein family A (Hsp70) member 2): implicated via orthology, IEA based on Hsc70-4 (Dme)
- hspa4 (heat shock protein family A (Hsp70) member 4): implicated via orthology, IEA based on Hsp110 (Dme)
- hspa8 (heat shock protein family A (Hsp70) member 8): implicated via orthology, IEA based on Hsc70-4 (Dme)
- hsph1 (heat shock protein family H (Hsp110) member 1): implicated via orthology, IEA based on Hsp110 (Dme)
- htt (huntingtin): implicated via orthology, IEA based on HTT (Hsa), Htt (Mmu), Htt (Rno), htt (Dme), htt (Dre); IEA based on HTT (Hsa) | marker via orthology, IEA based on HTT (Hsa)
- igf1 (insulin like growth factor 1): implicated via orthology, IEA based on IGF1 (Hsa)
- il6 (interleukin 6): implicated via orthology, IEA based on IL6 (Hsa)
- il6r (interleukin 6 receptor): implicated via orthology, IEA based on IL6R (Hsa)
- itpr1 (inositol 1,4,5-trisphosphate receptor type 1): marker via orthology, IEA based on Itpr1 (Rno)
- kdm5c (lysine demethylase 5C): marker via orthology, IEA based on KDM5C (Hsa)
- lcp1 (lymphocyte cytosolic protein 1 (L-plastin)): implicated via orthology, IEA based on SAC6 (Sce)
- lep (leptin): marker via orthology, IEA based on Lep (Rno)
- LOC100494295 (cholinesterase): marker via orthology, IEA based on BCHE (Hsa)
- LOC100495980 (calpain-2 catalytic subunit): implicated via orthology, IEA based on CalpA (Dme)
- map2 (microtubule associated protein 2): marker via orthology, IEA based on MAP2 (Hsa)
- mbp (myelin basic protein): marker via orthology, IEA based on Mbp (Rno)
- mfn1 (mitofusin 1): implicated via orthology, IEA based on Marf (Dme)
- mfn2 (mitofusin 2): implicated via orthology, IEA based on Marf (Dme)
- MGC147475 (uncharacterized protein MGC147475): implicated via orthology, IEA based on sdpn-1 (Cel)
- mmp9.2 (matrix metallopeptidase 9 gene 2): marker via orthology, IEA based on Mmp9 (Rno)
- mtnr1al (melatonin receptor type 1A like): marker via orthology, IEA based on MTNR1A (Hsa)
- ncor1 (nuclear receptor corepressor 1): marker via orthology, IEA based on NCOR1 (Hsa)
- nfe2l2 (NFE2 like bZIP transcription factor 2): marker via orthology, IEA based on Nfe2l2 (Rno)
- ngfr (nerve growth factor receptor): marker via orthology, IEA based on NGFR (Hsa)
- nog (noggin): implicated via orthology, IEA based on NOG (Hsa)
- npy (neuropeptide Y): implicated via orthology, IEA based on NPY (Hsa) | marker via orthology, IEA based on Npy (Rno)
- npy2r (neuropeptide Y receptor Y2): implicated via orthology, IEA based on NPY2R (Hsa)
- nrf1 (nuclear respiratory factor 1): implicated via orthology, IEA based on NRF1 (Hsa)
- optn (optineurin): marker via orthology, IEA based on OPTN (Hsa)
- pacsin1 (protein kinase C and casein kinase substrate in neurons 1): implicated via orthology, IEA based on sdpn-1 (Cel)
- pacsin2 (protein kinase C and casein kinase substrate in neurons 2): implicated via orthology, IEA based on sdpn-1 (Cel)
- pacsin3 (protein kinase C and casein kinase substrate in neurons 3): implicated via orthology, IEA based on sdpn-1 (Cel)
- parp1 (poly(ADP-ribose) polymerase 1): marker via orthology, IEA based on PARP1 (Hsa)
- pde9al (phosphodiesterase 9A like): implicated via orthology, IEA based on Pde9a (Rno)
- pkr2 (double-stranded RNA activated protein kinase 2): implicated via orthology, IEA based on EIF2AK2 (Hsa)
- pkr3 (double-stranded RNA activated protein kinase 3): implicated via orthology, IEA based on EIF2AK2 (Hsa)
- pls1 (plastin 1): implicated via orthology, IEA based on SAC6 (Sce)
- pls3 (plastin 3): implicated via orthology, IEA based on SAC6 (Sce)
- ppard (peroxisome proliferator activated receptor delta): implicated via orthology, IEA based on Ppard (Mmu)
- ppargc1a (PPARG coactivator 1 alpha): marker via orthology, IEA based on PPARGC1A (Hsa); IEA based on PPARGC1A (Hsa), Ppargc1a (Rno) | implicated via orthology, IEA based on PPARGC1A (Hsa)
- ppp1r1b (protein phosphatase 1 regulatory inhibitor subunit 1B): marker via orthology, IEA based on Ppp1r1b (Rno)
- ppp1r9a (protein phosphatase 1 regulatory subunit 9A): marker via orthology, IEA based on PPP1R9A (Hsa)
- prkaa1 (protein kinase, AMP-activated, alpha 1 catalytic subunit): implicated via orthology, IEA based on PRKAA1 (Hsa)
- ptgs2 (prostaglandin-endoperoxide synthase 2): implicated via orthology, IEA based on Ptgs2 (Rno)
- qprt (quinolinate phosphoribosyltransferase): implicated via orthology, IEA based on Qprt (Rno)
- rrs1 (ribosome biogenesis regulator 1 homolog): implicated via orthology, IEA based on RRS1 (Sce)
- setdb1 (SET domain bifurcated 1): marker via orthology, IEA based on SETDB1 (Hsa)
- sin3a (SIN3 transcription regulator family member A): marker via orthology, IEA based on SIN3A (Hsa)
- sirt1 (sirtuin 1): marker via orthology, IEA based on SIRT1 (Hsa)
- slc18a3 (solute carrier family 18 (vesicular acetylcholine transporter), member 3): marker via orthology, IEA based on SLC18A3 (Hsa)
- slc1a2 (solute carrier family 1 member 2): marker via orthology, IEA based on SLC1A2 (Hsa)
- srsf6 (serine/arginine-rich splicing factor 6): marker via orthology, IEA based on SRSF6 (Hsa)
- syne3 (spectrin repeat containing, nuclear envelope family member 3): marker via orthology, IEA based on SYNE3 (Hsa)
- tbp (TATA-box binding protein): marker via orthology, IEA based on TBP (Hsa)
- tfam (transcription factor A, mitochondrial): implicated via orthology, IEA based on TFAM (Hsa)
- timp2 (TIMP metallopeptidase inhibitor 2): marker via orthology, IEA based on TIMP2 (Hsa)
- ucp2 (uncoupling protein 2 (mitochondrial, proton carrier)): marker via orthology, IEA based on UCP2 (Hsa)
- vdac1 (voltage-dependent anion channel 1): implicated via orthology, IEA based on porin (Dme)
- vdac2 (voltage-dependent anion channel 2): implicated via orthology, IEA based on porin (Dme)
- vdac3 (voltage-dependent anion channel 3): implicated via orthology, IEA based on porin (Dme)
- wipi1 (WD repeat domain, phosphoinositide interacting 1): implicated via orthology, IEA based on atg-18 (Cel)
- wipi2 (WD repeat domain, phosphoinositide interacting 2): implicated via orthology, IEA based on atg-18 (Cel)
- ybx1 (Y-box binding protein 1): implicated via orthology, IEA based on cey-2 (Cel), cey-3 (Cel)
- ybx2 (Y-box binding protein 2): implicated via orthology, IEA based on cey-3 (Cel)
- zdhhc13 (zinc finger DHHC-type containing 13): implicated via orthology, IEA based on Zdhhc13 (Mmu)
- zdhhc17 (zinc finger DHHC-type containing 17): implicated via orthology, IEA based on Zdhhc17 (Mmu)

Further genes annotated to more specific terms (1):
prnp

Identifier: DOID:12858
Synonyms: HD; Huntington's chorea; Huntington chorea; Huntington Chronic Progressive Hereditary Chorea; Huntington disease; juvenile Huntington disease
Parent terms: is a choreatic disease; is a dementia; is a cognitive disorder; is a basal ganglia disease; is a Nervous System Heredodegenerative Disorders
Child terms with annotated genes: Huntington's disease-like 1 (1)
